# Neurogenic hypertension

Organism: Homo sapiens
Source: DisGeNET, all sources
Class: Disease or Syndrome

Score below 0.1, mostly text-mined (18):
AGT, ACE2, REN, ACE, ADAM17, ANGPT2, VPS51, BDKRB1, COX8A, CPOX, HCRT, PTGDS, UCP2, TRPV1, DYNLL1, COX5A, ATP6AP2, HPGDS

UMLS: C0597048
